# plasma membrane phospholipid scrambling

Organism: Homo sapiens
Source: Gene Ontology annotations
Aspect: biological process
Evidence codes: IBA biological aspect of ancestor; IDA direct assay; IEA electronic annotation; IMP mutant phenotype; ISS sequence or structural similarity; NAS non-traceable author statement

The movement of a population of phospholipid molecules from one leaflet of the plasma membrane bilayer to the opposite leaflet, resulting in loss of lipid asymmetry and surface exposure of phosphatidylserine (PS) and phosphatidylethanolamine (PE).

Genes annotated directly (10):
- PLSCR2 (phospholipid scramblase 2): involved in, NAS PMID:10930526; IDA PMID:24648509; IEA
- SERINC2 (serine incorporator 2): involved in, IDA PMID:37474505
- ANO6 (anoctamin 6): involved in, IMP (has input phosphatidyl-L-serine) PMID:25651887; IMP PMID:30700552; ISS; IEA
- PLSCR4 (phospholipid scramblase 4): involved in, NAS PMID:10930526; IEA; IBA
- SERINC3 (serine incorporator 3): involved in, IDA PMID:37474505
- P2RX7 (purinergic receptor P2X 7): involved in, IDA (has input phosphatidyl-L-serine) PMID:25651887
- SERINC5 (serine incorporator 5): involved in, IDA PMID:37474505
- PLSCR5 (phospholipid scramblase family member 5): involved in, IEA; IBA
- PLSCR3 (phospholipid scramblase 3): involved in, NAS PMID:10930526; IEA; IBA
- PLSCR1 (phospholipid scramblase 1): involved in, IDA PMID:10770950; IDA PMID:18629440; IDA (occurs in erythrocyte; occurs in platelet) PMID:9218461; IEA

Genes annotated directly: involved in, IEA (9):
- TMEM63B (transmembrane protein 63B)
- ANO4 (anoctamin 4)
- ATG9A (autophagy related 9A)
- ANO3 (anoctamin 3)
- VDAC2 (voltage dependent anion channel 2)
- VMP1 (vacuole membrane protein 1)
- TMEM41B (transmembrane protein 41B)
- ATG9B (autophagy related 9B)
- CLPTM1L (CLPTM1 like)

Further genes annotated to more specific terms (10):
- ANO7 (anoctamin 7)
- ANO9 (anoctamin 9)
- STXBP1 (syntaxin binding protein 1)
- SYT1 (synaptotagmin 1)
- TRPC5 (transient receptor potential cation channel subfamily C member 5)
- XKR4 (XK related 4)
- XKR6 (XK related 6)
- XKR7 (XK related 7)
- XKR8 (XK related 8)
- XKR9 (XK related 9)

Identifier: GO:0017121
Synonyms: PL scrambling
Parent terms: is a plasma membrane organization; is a phospholipid translocation
Child terms with annotated genes: calcium activated phospholipid scrambling (6); phosphatidylserine exposure on apoptotic cell surface (8); phosphatidylserine exposure on blood platelet (1)
